Organism: Danio rerio
Source: Gene Ontology annotations
Aspect: molecular function
Evidence codes: IBA biological aspect of ancestor; IDA direct assay; IEA electronic annotation; ISS sequence or structural similarity

Genes annotated directly (4):
- otop1 (otopetrin 1): enables, IDA (part of proton transmembrane transport; occurs in membrane) PMID:31160780; IEA; ISS; IBA
- otop2 (otopetrin 2): enables, IEA; IBA
- sting1 (stimulator of interferon response cGAMP interactor 1): enables, ISS
- tmem175 (transmembrane protein 175): enables, IEA; ISS

Further genes annotated to more specific terms (6):
atp5f1c atp5f1e atp5mf hcnl1 hvcn1 si:dkey-21c1.4

GO term: proton channel activity
Enables the facilitated diffusion of a hydrogen ion (by an energy-independent process) involving passage through a transmembrane aqueous pore or channel without evidence for a carrier-mediated mechanism.
Identifier: GO:0015252
Synonyms: hydrogen ion channel activity
Parent terms: is a monoatomic cation channel activity; is a proton transmembrane transporter activity
Child terms with annotated genes: voltage-gated proton channel activity (2); proton-transporting ATP synthase activity, rotational mechanism (4)
